# autosomal dominant nonsyndromic deafness 56

Organism: Rattus norvegicus
Source: Alliance of Genome Resources disease annotations
Evidence codes: IEA electronic annotation

An autosomal dominant nonsyndromic deafness that has material basis in mutation in the TNC gene on chromosome 9q33.

Associated genes (1):
- Tnc (tenascin C): implicated via orthology, IEA based on TNC (Hsa)

Identifier: DOID:0110581
Synonyms: autosomal dominant deafness 56; AUTOSOMAL DOMINANT NONSYNDROMIC HEARING LOSS 56; DFNA56
Parent terms: is a autosomal dominant nonsyndromic deafness
